# Glioma

Organism: Homo sapiens
Source: Comparative Toxicogenomics Database

Marker or mechanism genes (73):
- TRPV4 (transient receptor potential cation channel subfamily V member 4): PMID 33629929
- NTRK1 (neurotrophic receptor tyrosine kinase 1): PMID 24705251
- PTGS2 (prostaglandin-endoperoxide synthase 2): PMID 15561105
- PSD3 (pleckstrin and Sec7 domain containing 3): PMID 16865689
- CLCN3 (Cl-/H+ antiporter 3): PMID 12843258
- MYLK (myosin light chain kinase): PMID 10232591
- STMN1 (stathmin 1): PMID 17440165
- NF1 (neurofibromin 1): PMID 25119042
- BRAF (B-Raf proto-oncogene, serine/threonine kinase): PMID 23583981
- ERBB2 (erb-b2 receptor tyrosine kinase 2): OMIM 137800
- H3-3A (H3.3 histone A): PMID 22286216, 23583981
- CSRP2 (cysteine and glycine rich protein 2): PMID 38744347
- BMI1 (BMI1 proto-oncogene, polycomb ring finger): PMID 23383216
- IDH1 (isocitrate dehydrogenase (NADP(+)) 1): PMID 19901110, 25391653, 25848751, 26618343, 28122345
- NTRK2 (neurotrophic receptor tyrosine kinase 2): PMID 24705251
- PHLDB1 (pleckstrin homology like domain family B member 1): PMID 19578367
- HRAS (HRas proto-oncogene, GTPase): PMID 30619488
- HMGN5 (high mobility group nucleosome binding domain 5): PMID 22109888
- MYB (MYB proto-oncogene, transcription factor): PMID 23583981, 26829751
- TP53 (tumor protein p53): PMID 25119042
- HLA-C (major histocompatibility complex, class I, C): PMID 14511464
- CLCN2 (chloride voltage-gated channel 2): PMID 12843258
- XAF1 (XIAP associated factor 1): PMID 28122345
- TERT (telomerase reverse transcriptase): PMID 18021753, 19578367
- ISG15 (ISG15 ubiquitin like modifier): PMID 35506701
- HLA-A (major histocompatibility complex, class I, A): PMID 14511464
- H3C2 (H3 clustered histone 2): PMID 22286216
- ATF5 (activating transcription factor 5): PMID 28861715
- PTEN (phosphatase and tensin homolog): PMID 12085208
- CDKN2B (cyclin dependent kinase inhibitor 2B): PMID 19578366, 19578367
- XBP1 (X-box binding protein 1): PMID 21138464
- SPP1 (secreted phosphoprotein 1): PMID 16651633
- CDKN2A (cyclin dependent kinase inhibitor 2A): PMID 15814359, 19578367
- ATRX (ATRX chromatin remodeler): PMID 23583981, 24705251
- TRIM29 (tripartite motif containing 29): PMID 30929997
- ATP1B2 (ATPase Na+/K+ transporting subunit beta 2): PMID 16865689
- APOD (apolipoprotein D): PMID 16865689
- PLK1 (polo like kinase 1): PMID 22000864
- TFRC (transferrin receptor): PMID 16904380
- CCDC26 (CCDC26 long non-coding RNA): PMID 19578367
- POU5F1 (POU class 5 homeobox 1): PMID 35506701
- GDNF (glial cell derived neurotrophic factor): PMID 19138852
- TOP2A (DNA topoisomerase II alpha): PMID 18402387
- FAM107A (family with sequence similarity 107 member A): PMID 16865689
- NTRK3 (neurotrophic receptor tyrosine kinase 3): PMID 24705251
- FBXW7 (F-box and WD repeat domain containing 7): PMID 18931460
- EHD1 (EH domain containing 1): PMID 35616188
- SUZ12 (SUZ12 polycomb repressive complex 2 subunit): PMID 25119042
- EFL1 (elongation factor like GTPase 1): PMID 25015090
- QKI (QKI, KH domain containing RNA binding): PMID 26829751
- CHI3L1 (chitinase 3 like 1): PMID 20506295
- HLA-B (major histocompatibility complex, class I, B): PMID 14511464
- PPM1D (protein phosphatase, Mg2+/Mn2+ dependent 1D): PMID 24880341
- MGMT (O-6-methylguanine-DNA methyltransferase): PMID 16033832, 16899598, 19901110
- ACVR1 (activin A receptor type 1): PMID 24705251, 24705252, 24705254
- FGFR1 (fibroblast growth factor receptor 1): PMID 23583981
- RTEL1 (regulator of telomere elongation helicase 1): PMID 19578366, 19578367
- TNF (tumor necrosis factor): PMID 22199285
- MDK (midkine): PMID 21233844
- DMXL1 (Dmx like 1): PMID 16865689
- GSTP1 (glutathione S-transferase pi 1): PMID 16899598
- RAF1 (Raf-1 proto-oncogene, serine/threonine kinase): PMID 23583981
- CLCN5 (Cl-/H+ antiporter 5): PMID 12843258
- CAT (catalase): PMID 21138464
- CCR4 (C-C motif chemokine receptor 4): PMID 17522861
- HOXD11 (homeobox D11): PMID 33614284
- UBE2K (ubiquitin conjugating enzyme E2 K): PMID 38963134
- AMOTL1 (angiomotin like 1): PMID 34480788
- XRCC1 (X-ray repair cross complementing 1): PMID 25227852
- FTH1 (ferritin heavy chain 1): PMID 21385903
- ROS1 (ROS proto-oncogene 1, receptor tyrosine kinase): PMID 19276365
- BRCA2 (BRCA2 DNA repair associated): OMIM 613029
- MYBL1 (MYB proto-oncogene like 1): PMID 23583981

Therapeutic target genes (7):
- CYP2B1: PMID 7834628
- FGF2 (fibroblast growth factor 2): PMID 10673511
- IL12A (interleukin 12A): PMID 18176109
- IL12B (interleukin 12B): PMID 18176109
- SLC5A5 (solute carrier family 5 member 5): PMID 12489024
- SOD1 (superoxide dismutase 1): PMID 11861405
- TNFSF10 (TNF superfamily member 10): PMID 16820965, 19229339

Identifier: MESH:D005910
